GO term: protein localization to heterochromatin
Species: Xenopus tropicalis
Database: Gene Ontology annotations
Description: Any process in which a protein is transported to, or maintained at, a part of a chromosome that is organized into heterochromatin.
Identifier: GO:0097355
Synonyms: protein localisation to heterochromatin
Parent terms: is a protein localization to chromatin
Aspect: biological process
Evidence codes: IBA biological aspect of ancestor

Genes annotated directly (2):
- tasor (transcription activation suppressor): involved in, IBA
- pphln1 (periphilin 1): involved in, IBA
